B cell, Periodontium
Homo sapiens, CellMarker 2.0

Cell Ontology: CL:0000236
Papers: Single-cell RNA landscape of the osteoimmunology microenvironment in periodontitis. Theranostics 2022 (PMID 35154475)
Tissue: Periodontium
Condition: normal

Marker genes (1):
- MS4A1 (membrane spanning 4-domains A1): experiment (PMID 35154475)
